Organism: Homo sapiens
Source: Harmonizome dataset DISEASES Text-mining Gene-Disease Association Evidence Scores
Set type: disease
Association: gene-disease associations from automated text-mining of biomedical literature
Measurement: association by text-mining

Genes (176):
APC, MUTYH, PTGS2, MSH2, MLH1, CTNNB1, MSH6, KRAS, NRAS, REEP5, HRAS, PMS2, SRP19, TP53, AXIN1, AXIN2, HNF4A, FKBP1A, PMS1, BMPR1A, PLA2G2A, CCND1, PALD1, SMAD4, ARHGEF4,
PPM1L, CDH1, PTEN, TGFBR2, ODC1, PTPRN2, LYPD1, BRCA1, ANAPC10, MUC3A, BRCA2, KRT24, CA7, DSCC1, XPNPEP1, RET, B3GNT6, RPL31, GSK3B, BAX, RSU1, SPATA13, NF1, SNRPE, DCC,
ANAPC5, PLA2G1B, MRPL12, PCNA, PLCG1, DLG1, OGG1, ETNK1, LGR5, FMO3, APC2, PTGS1, PAICS, MCC, MAPRE1, MEN1, BOK, ZNF148, PARP1, ATP5F1A, GAS2, STK11, SKP1, FBLIM1, MUC2,
GSTA1, RBCK1, CEMIP, MIB1, GPAT3, GMDS, SFRP1, ITGA2, NF2, FBXO44, MMUT, DNMT3B, OVGP1, MSH3, CUL4B, PRAMEF6, NAT1, EGFR, RNASEH2A, HIPK2, MAD2L1P1, PPP2R1B, SHKBP1, RB1, TG,
CDKN2A, WIF1, TNFRSF10C, ATP12A, ATP4A, SRRM2, DIABLO, MAD2L1, MMP7, POLE, PLA2G4A, IL10RB, GLUL, PLA2G10, HPGDS, CTBP1, UGT2B11, UGT2B10, PTCH1, HNF1A, PPARG, MYC, ZNF410, FAP, POLD1,
UGT2B15, DEFA5, COL5A2, DPEP1, ELAVL1, SGK1, WNT1, TNFRSF10B, IGF2R, LRIG1, UGT1A3, IHH, UGT2B4, SAMD11, KIF3A, GUK1, ORM1, PPARD, FLCN, SNED1, CASP3, PRP4K, UGT1A10, UGT1A5, DPP7,
CA1, OCM2, UGT1A4, TLK1, IGF2, CTNNA1, OCM, ILK, PALLD, GAST, CALCA, MAP4K5, GSTM1, GSTA3, GSTA2, GSTA4, STK4, FZD7, CRTC1, MBTPS2, MBD4, BCAR1, BMPR2, PRKAR1A, SRC,
JAK3

Gene set: familial adenomatous polyposis
An autosomal dominant disease that is caused by mutations in the APC gene and involves formation of numerous polyps in the epithelium of the large intestine which are initially benign and later transform into colon cancer. (Human Disease Ontology, DOID_0050424)
